proton-transporting V-type ATPase, V0 domain
Homo sapiens, Gene Ontology annotations

A protein complex that forms part of a proton-transporting V-type ATPase and mediates proton transport across a membrane. The V0 complex consists of at least four different subunits (a,c,d and e); six or more c subunits form a proton-binding rotor ring.

Identifier: GO:0033179
Parent terms: is a proton-transporting two-sector ATPase complex, proton-transporting domain; part of proton-transporting V-type ATPase complex
Child terms with annotated genes: vacuolar proton-transporting V-type ATPase, V0 domain (11)
Aspect: cellular component
Evidence codes: IEA electronic annotation

Genes annotated directly: part of, IEA (10):
- ATP6V0E2 (ATPase H+ transporting V0 subunit e2)
- ATP6V0D1 (ATPase H+ transporting V0 subunit d1)
- ATP6V0C (ATPase H+ transporting V0 subunit c)
- ATP6V0A4 (ATPase H+ transporting V0 subunit a4)
- ATP6V0A2 (ATPase H+ transporting V0 subunit a2)
- ATP6V0B (ATPase H+ transporting V0 subunit b)
- ATP6V0A1 (ATPase H+ transporting V0 subunit a1)
- TCIRG1 (T cell immune regulator 1, ATPase H+ transporting V0 subunit a3)
- ATP6V0D2 (ATPase H+ transporting V0 subunit d2)
- ATP6V0E1 (ATPase H+ transporting V0 subunit e1)

Further genes annotated to more specific terms (2):
- ATP6AP2 (ATPase H+ transporting accessory protein 2)
- RNASEK (ribonuclease K)
